Sleep Initiation and Maintenance Disorders
Rattus norvegicus, Rat Genome Database disease ontology annotations

Disorders characterized by impairment of the ability to initiate or maintain sleep. This may occur as a primary disorder or in association with another medical or psychiatric condition.

Identifier: DOID:9004576
Synonyms: Chronic Insomnia; DIMS (Disorders of Initiating and Maintaining Sleep); Disorders of Initiating and Maintaining Sleep; Early Awakening; Insomnia; Insomnia Disorder
Parent terms: is a Intrinsic Sleep Disorders
Child terms with annotated genes: fatal familial insomnia (3)
Evidence codes: IMP mutant phenotype; ISO sequence orthology

Genes annotated directly (30):
- Adora2a (adenosine A2a receptor): ISO from CTD PMID:20532872
- Aspm (assembly factor for spindle microtubules): ISO from ClinVar PMID:25741868
- Cacna1a (calcium voltage-gated channel subunit alpha1 A): ISO from ClinVar PMID:18940563
- Cp (ceruloplasmin): ISO from ClinVar PMID:16629161
- Cpt2 (carnitine palmitoyltransferase 2): ISO from ClinVar PMID:12673791
- Csnk2a1 (casein kinase 2 alpha 1): ISO from ClinVar PMID:27048600
- Ctla4 (cytotoxic T-lymphocyte-associated protein 4): ISO from ClinVar PMID:27908448
- Deaf1 (DEAF1 transcription factor): ISO from ClinVar PMID:25741868
- Dyrk1a (dual specificity tyrosine phosphorylation regulated kinase 1A): ISO from ClinVar PMID:25741868
- Gabrb3 (gamma-aminobutyric acid type A receptor subunit beta 3): ISO from CTD PMID:12189488; ISO PMID:12189488
- Htr2a (5-hydroxytryptamine receptor 2A): treatment, IMP PMID:20684606
- Kcna1 (potassium voltage-gated channel subfamily A member 1): ISO from ClinVar PMID:28492532
- Lmx1b (LIM homeobox transcription factor 1 beta): ISO from CTD PMID:20199424
- Meis1 (Meis homeobox 1): ISO from CTD PMID:28604731
- Myorg (myogenesis regulating glycosidase): ISO from ClinVar PMID:25741868
- Nexmif (neurite extension and migration factor): ISO from ClinVar PMID:25741868
- Nf1 (neurofibromin 1): ISO from ClinVar PMID:10336779
- Pdgfb (platelet derived growth factor subunit B): ISO from ClinVar PMID:25741868
- Ppargc1a (PPARG coactivator 1 alpha): ISO PMID:22392034
- Prnp (prion protein): ISO from ClinVar PMID:10050890
- Psat1 (phosphoserine aminotransferase 1): ISO from ClinVar PMID:25741868
- Qars1 (glutaminyl-tRNA synthetase 1): ISO from ClinVar PMID:25741868
- Rhobtb2 (Rho-related BTB domain containing 2): ISO from ClinVar PMID:25741868
- RT1-Bb (RT1 class II, locus Bb): severity, ISO PMID:21292329
- Rusc2 (RUN and SH3 domain containing 2): ISO from ClinVar PMID:25741868
- Scn2a (sodium voltage-gated channel alpha subunit 2): ISO from ClinVar PMID:25741868
- Sdhd (succinate dehydrogenase complex subunit D): ISO from ClinVar PMID:25741868
- Spop (speckle type BTB/POZ protein): ISO from ClinVar PMID:25741868
- Sptlc1 (serine palmitoyltransferase, long chain base subunit 1): ISO from ClinVar PMID:11242114
- Tubb4a (tubulin, beta 4A class IVa): ISO from ClinVar PMID:22791712

Genes annotated directly: ISO from ClinVar (7):
Brwd3 Dscam Gtf2i Srcap Trrap Unc80 Zfp292

Further genes annotated to more specific terms (2):
- Mir146a (microRNA 146a)
- Nefl (neurofilament light chain)
